Organism: Homo sapiens
Source: Harmonizome dataset HMDB Metabolites of Enzymes
Set type: metabolite
Association: protein-metabolite associations by manual literature curation
Measurement: association by literature curation

Genes (34):
DGAT1 APOB LIPE LIPG APOA4 PNPLA4 CPT1A MOGAT3 MTTP DGAT2 PNLIPRP1 APOE LIPA APOC3 LIPC CPT2 MOGAT1 APOA1 PLB1 CES1 MOGAT2 MGLL LIPF CETP SLC27A1
CD36 CPT1B PNLIP P4HB APOA5 LPL PNPLA3 CEL PNLIPRP2

Gene set: TG(15:0/22:5(4Z,7Z,10Z,13Z,16Z)/20:4(8Z,11Z,14Z,17Z))
Link: http://www.hmdb.ca/metabolites/HMDB43622
